Organism: Homo sapiens
Source: Probes & Drugs

Targets (7):
- P2RY12 (purinergic receptor P2Y12): biochemical pActivity 6.68
- PDE3A (phosphodiesterase 3A): biochemical pActivity 8.0
- PDE3B (phosphodiesterase 3B): biochemical pActivity 8.0
- PDE4A (phosphodiesterase 4A): biochemical pActivity 8.22
- PDE4B (phosphodiesterase 4B): biochemical pActivity 8.22
- PDE4C (phosphodiesterase 4C): biochemical pActivity 8.22
- PDE4D (phosphodiesterase 4D): biochemical pActivity 8.22

Compound: LIXAZINONE
